negative regulation of skeletal muscle tissue development
Sus scrofa, Gene Ontology annotations

Any process that stops, prevents, or reduces the frequency, rate or extent of skeletal muscle tissue development.

Identifier: GO:0048642
Synonyms: down regulation of skeletal muscle development; down-regulation of skeletal muscle development; downregulation of skeletal muscle development
Parent terms: is a negative regulation of striated muscle tissue development; is a regulation of skeletal muscle tissue development
Regulates: negatively regulates skeletal muscle tissue development
Aspect: biological process
Evidence codes: IEA electronic annotation; ISS sequence or structural similarity

Genes annotated directly (1):
- TGFB1 (transforming growth factor beta 1): involved in, ISS; IEA
